# pit sensillum T2

Organism: Drosophila melanogaster
Source: FlyBase phenotype annotations (phenotypic class, or the anatomical structure affected)

One of the five pit sensilla located in the distal region of the terminal organ, on the head of the embryo/larva, distal to pit sensillum T3. It is innervated by four dendrites that do not contain mechanosensory tubular bodies, including gustatory receptor neurons C5, C7 and C12 (Rist and Thum, 2017).

Genes whose perturbation gives this phenotype (1):
- lush (lush): lush<1> PMID:15664171

Identifier: FBbt:00002702
Parent terms: is a pit sensillum of distal group
